Organism: Homo sapiens
Source: MSigDB 2026.2.Hs, GO molecular function

Members (12):
HTT DIAPH1 DBN1 ACTG1 WIPF1 RHOQ FMNL1 CTTN PCLO VASP EVL ENAH

Gene set: GOMF_PROFILIN_BINDING
profilin binding
Exact source: GO:0005522
